Gene set: Small cell lung cancer
Species: Homo sapiens
Database: Harmonizome dataset WikiPathways Pathways 2024
Link: https://www.wikipathways.org/pathways/WP4658.html
Set type: pathway
Association: protein-pathway associations from curated pathways
Measurement: association by literature curation

Genes (95):
AKT1, AKT2, AKT3, APAF1, BAK1, BAX, BCL2, BCL2L1, BID, BIRC2, BIRC3, BIRC7, CASP3, CASP8, CASP9, CCND1, CCNE1, CCNE2, CDK2, CDK4, CDK6, CDKN1A, CDKN1B, CDKN1C, CDKN2B,
CHUK, CKS1B, CKS2, COL4A1, COL4A2, COL4A3, COL4A4, COL4A5, COL4A6, CYCS, DDB2, E2F1, E2F2, E2F3, FHIT, FN1, GADD45A, GADD45B, GADD45G, IKBKB, IKBKG, ITGA2, ITGA2B, ITGA3, ITGA6,
ITGAV, ITGB1, LAMA1, LAMA2, LAMA3, LAMA4, LAMA5, LAMB1, LAMB2, LAMB3, LAMB4, LAMC1, LAMC2, LAMC3, MAX, MYC, NFKB1, NFKBIA, NFKBIB, NOS2, PIK3CA, PIK3CB, PIK3CD, PIK3R1, PIK3R2,
PIK3R3, POLK, PTEN, PTGS2, PTK2, RARB, RB1, RELA, RXRA, RXRB, RXRG, SKP1, TP53, TRAF1, TRAF2, TRAF3, TRAF4, TRAF5, TRAF6, ZBTB17
